GO term: soluble NSF attachment protein activity
Species: Arabidopsis thaliana
Database: Gene Ontology annotations
Description: Binding to both N-ethylmaleimide-sensitive fusion protein (NSF) and a cis-SNARE complex (i.e. a SNARE complex in which all proteins are associated with the same membrane) and increasing the ATPase activity of NSF, thereby allowing ATP hydrolysis by NSF to disassemble the cis-SNARE complex.
Identifier: GO:0005483
Synonyms: SNAP
Parent terms: is a protein-macromolecule adaptor activity
Aspect: molecular function
Evidence codes: IBA biological aspect of ancestor; IEA electronic annotation; TAS traceable author statement

Genes annotated directly (4):
- ALPHA-SNAP2 (alpha-soluble NSF attachment protein 2): enables, IBA; IEA
- VTI1B (Vesicle transport v-SNARE family protein): enables, TAS PMID:15797025
- GSNAP (gamma-soluble NSF attachment protein): enables, IBA
- ALPHA-SNAP1 (alpha-soluble NSF attachment protein 1): enables, IBA
